Organism: Homo sapiens
Source: miEAA, GO Annotations indirect mature

microRNAs (287):
hsa-let-7a-5p, hsa-let-7b-5p, hsa-let-7d-3p, hsa-miR-101-3p, hsa-miR-103a-2-5p, hsa-miR-103a-3p, hsa-miR-106a-3p, hsa-miR-107, hsa-miR-10b-5p, hsa-miR-1207-5p, hsa-miR-1224-5p, hsa-miR-1225-3p, hsa-miR-1228-3p, hsa-miR-1233-3p, hsa-miR-1237-3p, hsa-miR-124-3p, hsa-miR-1251-3p, hsa-miR-1265, hsa-miR-1267, hsa-miR-1273h-5p, hsa-miR-128-3p, hsa-miR-1286, hsa-miR-129-5p, hsa-miR-1304-5p, hsa-miR-130b-3p,
hsa-miR-130b-5p, hsa-miR-1324, hsa-miR-139-5p, hsa-miR-142-5p, hsa-miR-143-5p, hsa-miR-149-3p, hsa-miR-155-5p, hsa-miR-15a-5p, hsa-miR-15b-5p, hsa-miR-16-5p, hsa-miR-181d-5p, hsa-miR-1825, hsa-miR-1827, hsa-miR-18a-5p, hsa-miR-18b-5p, hsa-miR-1910-3p, hsa-miR-192-3p, hsa-miR-192-5p, hsa-miR-195-5p, hsa-miR-199a-5p, hsa-miR-199b-5p, hsa-miR-19b-3p, hsa-miR-210-3p, hsa-miR-211-5p, hsa-miR-2115-3p,
hsa-miR-2116-5p, hsa-miR-214-5p, hsa-miR-216a-3p, hsa-miR-22-5p, hsa-miR-223-5p, hsa-miR-2277-3p, hsa-miR-24-3p, hsa-miR-26b-5p, hsa-miR-302c-3p, hsa-miR-302f, hsa-miR-30a-3p, hsa-miR-30b-3p, hsa-miR-30c-1-3p, hsa-miR-30c-2-3p, hsa-miR-30d-3p, hsa-miR-30e-3p, hsa-miR-31-3p, hsa-miR-3119, hsa-miR-3120-3p, hsa-miR-3120-5p, hsa-miR-3122, hsa-miR-3128, hsa-miR-3136-5p, hsa-miR-3147, hsa-miR-3148,
hsa-miR-3157-5p, hsa-miR-3160-3p, hsa-miR-3171, hsa-miR-3174, hsa-miR-3182, hsa-miR-3190-5p, hsa-miR-3191-5p, hsa-miR-323a-5p, hsa-miR-326, hsa-miR-330-5p, hsa-miR-335-3p, hsa-miR-335-5p, hsa-miR-340-5p, hsa-miR-361-5p, hsa-miR-3611, hsa-miR-3612, hsa-miR-3613-3p, hsa-miR-3614-3p, hsa-miR-3619-3p, hsa-miR-3646, hsa-miR-3659, hsa-miR-3661, hsa-miR-367-5p, hsa-miR-3671, hsa-miR-3672,
hsa-miR-3680-3p, hsa-miR-3681-3p, hsa-miR-3689a-3p, hsa-miR-3689b-3p, hsa-miR-3689c, hsa-miR-377-3p, hsa-miR-383-3p, hsa-miR-3910, hsa-miR-3913-5p, hsa-miR-3915, hsa-miR-3926, hsa-miR-3928-3p, hsa-miR-3942-5p, hsa-miR-3944-5p, hsa-miR-424-3p, hsa-miR-424-5p, hsa-miR-4254, hsa-miR-4266, hsa-miR-4269, hsa-miR-4282, hsa-miR-4284, hsa-miR-4297, hsa-miR-4302, hsa-miR-4325, hsa-miR-4328,
hsa-miR-433-5p, hsa-miR-4422, hsa-miR-4425, hsa-miR-4433a-3p, hsa-miR-4438, hsa-miR-4439, hsa-miR-4457, hsa-miR-4502, hsa-miR-450a-1-3p, hsa-miR-4513, hsa-miR-4524a-3p, hsa-miR-455-3p, hsa-miR-455-5p, hsa-miR-4633-3p, hsa-miR-4652-3p, hsa-miR-4658, hsa-miR-4666b, hsa-miR-4668-5p, hsa-miR-4677-5p, hsa-miR-4682, hsa-miR-4684-3p, hsa-miR-4689, hsa-miR-4690-3p, hsa-miR-4691-3p, hsa-miR-4703-5p,
hsa-miR-4715-3p, hsa-miR-4720-5p, hsa-miR-4722-3p, hsa-miR-4722-5p, hsa-miR-4728-5p, hsa-miR-4735-3p, hsa-miR-4735-5p, hsa-miR-4736, hsa-miR-4740-3p, hsa-miR-4743-3p, hsa-miR-4747-5p, hsa-miR-4753-3p, hsa-miR-4760-3p, hsa-miR-4763-3p, hsa-miR-4763-5p, hsa-miR-4768-5p, hsa-miR-4776-3p, hsa-miR-4786-5p, hsa-miR-4799-3p, hsa-miR-484, hsa-miR-491-3p, hsa-miR-492, hsa-miR-497-5p, hsa-miR-5000-5p, hsa-miR-5011-3p,
hsa-miR-5089-5p, hsa-miR-518c-5p, hsa-miR-5196-5p, hsa-miR-520d-5p, hsa-miR-520f-3p, hsa-miR-524-5p, hsa-miR-526b-5p, hsa-miR-542-3p, hsa-miR-548ac, hsa-miR-548ao-5p, hsa-miR-548ax, hsa-miR-548bb-3p, hsa-miR-548d-3p, hsa-miR-548h-3p, hsa-miR-548s, hsa-miR-548z, hsa-miR-5581-5p, hsa-miR-5582-3p, hsa-miR-5585-5p, hsa-miR-5588-5p, hsa-miR-5590-3p, hsa-miR-562, hsa-miR-5683, hsa-miR-5685, hsa-miR-5692a,
hsa-miR-574-5p, hsa-miR-578, hsa-miR-593-3p, hsa-miR-607, hsa-miR-6076, hsa-miR-6080, hsa-miR-6089, hsa-miR-615-3p, hsa-miR-619-3p, hsa-miR-619-5p, hsa-miR-631, hsa-miR-642a-3p, hsa-miR-642b-3p, hsa-miR-648, hsa-miR-650, hsa-miR-6500-5p, hsa-miR-6504-3p, hsa-miR-6506-5p, hsa-miR-6511a-5p, hsa-miR-6513-5p, hsa-miR-6514-3p, hsa-miR-665, hsa-miR-6715b-5p, hsa-miR-6727-3p, hsa-miR-6747-3p,
hsa-miR-675-3p, hsa-miR-6764-3p, hsa-miR-6778-3p, hsa-miR-6779-5p, hsa-miR-6780a-5p, hsa-miR-6783-5p, hsa-miR-6785-5p, hsa-miR-6788-5p, hsa-miR-6790-5p, hsa-miR-6797-3p, hsa-miR-6799-5p, hsa-miR-6804-3p, hsa-miR-6807-5p, hsa-miR-6808-5p, hsa-miR-6811-3p, hsa-miR-6814-5p, hsa-miR-6817-3p, hsa-miR-6818-3p, hsa-miR-6818-5p, hsa-miR-6824-3p, hsa-miR-6833-3p, hsa-miR-6835-3p, hsa-miR-6838-5p, hsa-miR-6840-3p, hsa-miR-6840-5p,
hsa-miR-6844, hsa-miR-6846-3p, hsa-miR-6849-3p, hsa-miR-6855-3p, hsa-miR-6857-3p, hsa-miR-6858-5p, hsa-miR-6864-3p, hsa-miR-6867-5p, hsa-miR-6873-3p, hsa-miR-6874-5p, hsa-miR-6883-5p, hsa-miR-6888-3p, hsa-miR-6888-5p, hsa-miR-6893-5p, hsa-miR-6895-3p, hsa-miR-7-5p, hsa-miR-7106-5p, hsa-miR-7110-3p, hsa-miR-7150, hsa-miR-7151-3p, hsa-miR-7158-3p, hsa-miR-744-5p, hsa-miR-769-5p, hsa-miR-7843-3p, hsa-miR-7849-3p,
hsa-miR-7977, hsa-miR-8055, hsa-miR-8066, hsa-miR-8485, hsa-miR-873-5p, hsa-miR-876-3p, hsa-miR-887-5p, hsa-miR-921, hsa-miR-93-5p, hsa-miR-940, hsa-miR-942-5p, hsa-miR-98-5p

microRNA set: negative regulation of cAMP-mediated signaling (GO:0043951)
